Set: myoma
Species: Homo sapiens
Database: Harmonizome dataset GeneRIF Biological Term Annotations
Set type: biological term
Association: gene-biological term associations from literature-supported statements describing functions of genes
Measurement: association by literature curation

Genes (7):
EGFR, GPX3, LGALS3, OXT, PAEP, PENK, THBD
